vascular endothelial growth factor production
Homo sapiens, miEAA, miRPathDB GO Biological process mature

microRNAs (4):
- hsa-miR-144-3p
- hsa-miR-146a-5p
- hsa-miR-223-3p
- hsa-miR-26a-5p
